GO term: embryonic morphogenesis
Species: Canis lupus familiaris
Database: Gene Ontology annotations
Description: The process in which anatomical structures are generated and organized during the embryonic phase. The embryonic phase begins with zygote formation. The end of the embryonic phase is organism-specific. For example, it would be at birth for mammals, larval hatching for insects and seed dormancy in plants.
Identifier: GO:0048598
Synonyms: embryonic anatomical structure morphogenesis
Parent terms: is a anatomical structure morphogenesis; part of embryo development
Child terms with annotated genes: lens placode formation (1); auditory receptor cell morphogenesis (7); embryonic heart tube morphogenesis (22); pericardium morphogenesis (5); optic vesicle morphogenesis (1); gastrulation (55); embryonic body morphogenesis (1); morphogenesis of embryonic epithelium (28); neural fold bending (1); otolith morphogenesis (4); embryonic appendage morphogenesis (18); embryonic nail plate morphogenesis (2); inner ear morphogenesis (25); outer ear morphogenesis (1); middle ear morphogenesis (4); embryonic digit morphogenesis (11); embryonic organ morphogenesis (91); embryonic ectodermal digestive tract morphogenesis (1); embryonic hindgut morphogenesis (1); embryonic neurocranium morphogenesis (2); embryonic viscerocranium morphogenesis (3); semicircular canal morphogenesis (1); convergent extension involved in gastrulation (1); embryonic retina morphogenesis in camera-type eye (3); vestibular receptor cell morphogenesis (1); embryonic placenta morphogenesis (1); labyrinthine layer morphogenesis (1); mesodermal to mesenchymal transition involved in gastrulation (1); olfactory placode morphogenesis (1); cochlea morphogenesis (8)
Aspect: biological process
Evidence codes: IBA biological aspect of ancestor; IEA electronic annotation

Genes annotated directly (3):
- MSX1 (msh homeobox 1): involved in, IBA; IEA
- MSX2 (msh homeobox 2): involved in, IBA; IEA
- ROCK1 (Rho associated coiled-coil containing protein kinase 1): involved in, IBA; IEA

Genes annotated directly: involved in, IEA (7):
C2orf49, FBN2, FBN3, FLRT3, HTR2B, ITGA8, ROCK2

Further genes annotated to more specific terms (171):
A0A8I3NZU7, A0A8I3RV69, ACVR1, ALX1, ASB2, ATOH8, BCL10, BMP4, BMP7, CCDC40, CELSR1, CHD7, CLRN2, COL12A1, COL4A2, COL6A1, COL8A1, CRB2, CTNNB1, CTR9, DACT1, DLL4, DNAAF1, DNAAF19, DSCAML1,
DUSP1, DUSP2, DUSP4, DUSP5, DVL1, DVL2, DYNC2I1, EDNRA, EIF4A3, ENG, EOMES, EPHB2, EYA1, FBN1, FGFR2, FN1, FOXF1, FOXH1, FZD5, GATA3, GATA4, GDNF, GREM1, GRHL3, GSC,
HDAC1, HES5, HIPK2, HOXA1, HOXA3, HOXA4, HOXA9, HOXB3, HOXB4, HOXB9, HOXC11, HOXC4, HOXC5, HOXD3, HOXD4, HOXD9, ID2, IHH, INHBA, INTU, IRX3, ITGA2, ITGA3, ITGA4, ITGA5,
ITGA7, ITGAV, ITGB5, KCNQ1, KDF1, KDM6B, LAMA3, LAMB3, LEO1, LHX1, LMBRD1, LOC609612, LRIG1, LRIG3, LUZP1, MAP3K20, MESP1, MESP2, MFAP2, MFAP5, MIXL1, MMP14, MMP15, MMP2, MMP8,
MMP9, MSGN1, MTHFD1L, MYO3B, MYO6, NECTIN3, NEUROG1, NIPBL, NODAL, NOG, NOTCH1, NOTCH2, NPHP3, NR4A3, OSR1, OTOP1, PAF1, PALS1, PAX8, PDGFRA, PDZD7, PHACTR4, PKD2, PLS1, POU3F4,
PPP1R35, PRICKLE1, PROX1, RALA, RTF1, SALL1, SEMA4C, SETD2, SIX2, SIX3, SIX4, SMAD2, SMAD4, SMO, SNAI1, SOBP, SOX11, SOX17, SOX7, SOX9, SP9, STRA6, TAF10, TASOR, TBX18,
TBX19, TBX2, TBX20, TBX4, TBX5, TBXT, TGFB1, TGFB2, TGFBR2, TH, TIFAB, TMEM107, TMIE, TPRN, TTC39C, TWIST1, USH1C, VASP, VTN, WHRN, ZNF281
